GO term: phosphoribosylaminoimidazole carboxylase activity
Species: Rattus norvegicus
Database: Gene Ontology annotations
Description: Catalysis of the reaction: 5-amino-1-(5-phospho-D-ribosyl)imidazole-4-carboxylate + 2 H+ = 5-amino-1-(5-phospho-D-ribosyl)imidazole + CO2.
Identifier: GO:0004638
Parent terms: is a carboxy-lyase activity
Aspect: molecular function
Evidence codes: IEA electronic annotation; ISO sequence orthology; ISS sequence or structural similarity

Genes annotated directly (1):
- Paics (phosphoribosylaminoimidazole carboxylase and phosphoribosylaminoimidazolesuccinocarboxamide synthase): enables, IEA; ISS; ISO
